Organism: Homo sapiens
Source: GenCC gene-disease validity submissions

Genes (1):
- LRIF1 (ligand dependent nuclear receptor interacting factor 1): limited (unknown, Labcorp Genetics (formerly Invitae)) PMID:32467133

Disease: facioscapulohumeral muscular dystrophy 3, digenic
Identifier: MONDO:0030354
